Organism: Homo sapiens
Source: Enrichr library GWAS Catalog 2025
Set type: genes mapped to variants associated with a trait
Resource: https://www.ebi.ac.uk/gwas

Genes (12):
- ABRAXAS2 (abraxas 2, BRISC complex subunit)
- DPP4 (dipeptidyl peptidase 4)
- EEF1AKMT2 (EEF1A lysine methyltransferase 2)
- FAM53B (family with sequence similarity 53 member B)
- FBXW8 (F-box and WD repeat domain containing 8)
- HRK (harakiri, BCL2 interacting protein)
- LEMD3 (LEM domain containing 3)
- MSRB3 (methionine sulfoxide reductase B3)
- RNFT2 (ring finger protein, transmembrane 2)
- SLC4A10 (solute carrier family 4 member 10)
- TESC (tescalcin)
- WIF1 (Wnt inhibitory factor 1)

Gene list: DENTATE GYRUS MOLECULAR LAYER VOLUME
